galactolipid catabolic process
Homo sapiens, Gene Ontology annotations

The chemical reactions and pathways resulting in the breakdown of galactolipids, any glycolipid containing one of more residues of galactose and/or N-acetylgalactosamine.

Identifier: GO:0019376
Synonyms: galactolipid breakdown; galactolipid catabolism; galactolipid degradation
Parent terms: is a galactolipid metabolic process; is a glycolipid catabolic process
Child terms with annotated genes: galactosylceramide catabolic process (3)
Aspect: biological process
Evidence codes: IDA direct assay

Genes annotated directly (1):
- PNLIPRP2 (pancreatic lipase related protein 2 (gene/pseudogene)): involved in, IDA PMID:15287741; IDA PMID:17401110; IDA PMID:18702514; IDA PMID:20083229

Further genes annotated to more specific terms (3):
- GALC (galactosylceramidase)
- GBA3 (glucosylceramidase beta 3 (gene/pseudogene))
- PSAP (prosaposin)
